Organism: Homo sapiens
Source: IntOGen compendium of mutational cancer drivers

Drivers (23):
- ARID1A (AT-rich interaction domain 1A): loss of function, (8% of 133 samples, HARTWIG_WGS_RCC_2023)
- BAP1 (BRCA1 associated deubiquitinase 1): loss of function, (13% of 133 samples, HARTWIG_WGS_RCC_2023)
- BRCA2 (BRCA2 DNA repair associated): loss of function, (2% of 133 samples, HARTWIG_WGS_RCC_2023)
- BRD4 (bromodomain containing 4): activating, (2% of 133 samples, HARTWIG_WGS_RCC_2023)
- CDKN2A (cyclin dependent kinase inhibitor 2A): loss of function, (3% of 133 samples, HARTWIG_WGS_RCC_2023)
- CUL3 (cullin 3): activating, (3% of 133 samples, HARTWIG_WGS_RCC_2023)
- CYLD (CYLD lysine 63 deubiquitinase): loss of function, (4% of 133 samples, HARTWIG_WGS_RCC_2023)
- FAT3 (FAT atypical cadherin 3): activating, (5% of 133 samples, HARTWIG_WGS_RCC_2023)
- KDM5C (lysine demethylase 5C): loss of function, (8% of 133 samples, HARTWIG_WGS_RCC_2023)
- KMT2C (lysine methyltransferase 2C): loss of function, (5% of 133 samples, HARTWIG_WGS_RCC_2023)
- KMT2D (lysine methyltransferase 2D): activating, (3% of 133 samples, HARTWIG_WGS_RCC_2023)
- MET (MET proto-oncogene, receptor tyrosine kinase): activating, (2% of 133 samples, HARTWIG_WGS_RCC_2023)
- MTOR (mechanistic target of rapamycin kinase): activating, (8% of 133 samples, HARTWIG_WGS_RCC_2023)
- NF2 (NF2, moesin-ezrin-radixin like (MERLIN) tumor suppressor): loss of function, (2% of 133 samples, HARTWIG_WGS_RCC_2023)
- PBRM1 (polybromo 1): loss of function, (31% of 133 samples, HARTWIG_WGS_RCC_2023)
- PIK3CA (phosphatidylinositol-4,5-bisphosphate 3-kinase catalytic subunit alpha): activating, (8% of 133 samples, HARTWIG_WGS_RCC_2023)
- PLCG1 (phospholipase C gamma 1): activating, (3% of 133 samples, HARTWIG_WGS_RCC_2023)
- PTEN (phosphatase and tensin homolog): loss of function, (8% of 133 samples, HARTWIG_WGS_RCC_2023)
- SETD2 (SET domain containing 2, histone lysine methyltransferase): loss of function, (17% of 133 samples, HARTWIG_WGS_RCC_2023)
- TET2 (tet methylcytosine dioxygenase 2): loss of function, (3% of 133 samples, HARTWIG_WGS_RCC_2023)
- TP53 (tumor protein p53): loss of function, (14% of 133 samples, HARTWIG_WGS_RCC_2023)
- TSC1 (TSC complex subunit 1): loss of function, (5% of 133 samples, HARTWIG_WGS_RCC_2023)
- VHL (von Hippel-Lindau tumor suppressor): loss of function, (40% of 133 samples, HARTWIG_WGS_RCC_2023)

Gene list: Driver genes in RCC
Parent terms: is a Cancer driver genes, all tumour types
